# anatomical structure development (GO:0048856)

Organism: Rattus norvegicus
Source: miEAA, GO Annotations indirect mature

microRNAs (13):
rno-miR-1-3p, rno-miR-141-3p, rno-miR-17-5p, rno-miR-192-5p, rno-miR-200a-3p, rno-miR-200b-3p, rno-miR-200c-3p, rno-miR-206-3p, rno-miR-215, rno-miR-27a-3p, rno-miR-27b-3p, rno-miR-429, rno-miR-9a-5p
